Organism: Mus musculus
Source: Rat Genome Database disease ontology annotations
Evidence codes: IEP expression pattern; IMP mutant phenotype; ISO sequence orthology

Genes annotated directly (53):
- Hsp90aa1 (heat shock protein 90, alpha (cytosolic), class A member 1): IEP PMID:9497939; ISO PMID:16139532
- Bglap (bone gamma carboxyglutamate protein): ISO PMID:21387139; ISO PMID:22294259
- Kl (klotho): susceptibility, ISO PMID:18465812
- Igf1r (insulin-like growth factor I receptor): ISO PMID:8948288
- Anxa2 (annexin A2): disease progression, ISO PMID:10903884
- Ptges (prostaglandin E synthase): ISO PMID:17530714
- Cd36 (CD36 molecule): ISO PMID:19342682 | disease progression, ISO PMID:21765106
- Mmp13 (matrix metallopeptidase 13): ameliorates, ISO PMID:31258642
- Ccr2 (C-C motif chemokine receptor 2): IMP PMID:23185004
- Mmp3 (matrix metallopeptidase 3): treatment, ISO PMID:22114772
- Epas1 (endothelial PAS domain protein 1): ISO PMID:20495570
- Ar (androgen receptor): ISO PMID:16098017
- Gsr (glutathione reductase): ISO PMID:16289733
- Anxa5 (annexin A5): disease progression, ISO PMID:10903884
- Ddr2 (discoidin domain receptor family, member 2): ameliorates, ISO PMID:31258642
- Gdf5 (growth differentiation factor 5): ISO from CTD PMID:30374069
- Il2 (interleukin 2): severity, ISO PMID:22035391
- B2m (beta-2 microglobulin): ISO PMID:18795399
- Ltbp1 (latent transforming growth factor beta binding protein 1): ISO from CTD PMID:30374069
- Hmgb1 (high mobility group box 1): ISO PMID:19139395 | severity, ISO PMID:21968272
- Slc26a2 (solute carrier family 26 (sulfate transporter), member 2): susceptibility, ISO PMID:11558903
- Cyp19a1 (cytochrome P450, family 19, subfamily a, polypeptide 1): ISO PMID:20417295
- Lpar1 (lysophosphatidic acid receptor 1): susceptibility, ISO PMID:18325907
- Sbno1 (strawberry notch 1): ISO from CTD PMID:30374069
- Il4 (interleukin 4): ISO PMID:18182309 | susceptibility, ISO PMID:24406619
- Il1a (interleukin 1 alpha): IEP PMID:9497937; ISO PMID:24534736; ISO PMID:9034998
- Esr1 (estrogen receptor 1 (alpha)): ISO PMID:15380041; ISO PMID:16098017; ISO PMID:20128071; 1 more
- Bcl2 (B cell leukemia/lymphoma 2): treatment, ISO PMID:20131282
- Hmgb2 (high mobility group box 2): ISO PMID:19139395 | severity, IMP PMID:19139395
- Penk (preproenkephalin): treatment, ISO PMID:21928671
- Mmp1a (matrix metallopeptidase 1a (interstitial collagenase)): treatment, ISO PMID:21167838
- Chi3l1 (chitinase 3 like 1): ISO PMID:25308850
- Esr2 (estrogen receptor 2 (beta)): ISO PMID:16098017
- Epo (erythropoietin): treatment, ISO PMID:25422652
- Bax (BCL2-associated X protein): treatment, ISO PMID:20131282
- Chit1 (chitinase 1): ISO PMID:25308850
- Mmp1b (matrix metallopeptidase 1b (interstitial collagenase)): treatment, ISO PMID:21167838
- Vdr (vitamin D (1,25-dihydroxyvitamin D3) receptor): ISO from GAD PMID:15118671
- Lepr (leptin receptor): ISO PMID:23575542 | susceptibility, ISO PMID:23575542
- Rpl13 (ribosomal protein L13): ISO from ClinVar PMID:23956136
- Aspn (asporin): ISO PMID:15640800 | severity, ISO PMID:15640800
- Dkk1 (dickkopf WNT signaling pathway inhibitor 1): ISO PMID:20131282
- Lep (leptin): ISO PMID:23575542
- Mir219a-1 (microRNA 219a-1): ISO from CTD PMID:35962723
- Dgat2 (diacylglycerol O-acyltransferase 2): severity, ISO PMID:21765106
- Eef1a1 (eukaryotic translation elongation factor 1 alpha 1): ISO PMID:25435813
- Igf1 (insulin-like growth factor 1): IEP PMID:9497937; ISO PMID:20633672 | disease progression, ISO PMID:8461919 | severity, ISO PMID:17133593
- Tgfa (transforming growth factor alpha): ISO PMID:17968906
- Efemp1 (epidermal growth factor-containing fibulin-like extracellular matrix protein 1): ISO PMID:22275171
- Ctnnb1 (catenin beta 1): ISO PMID:22702043
- F2 (coagulation factor II): ISO PMID:21041276
- Fgfr3 (fibroblast growth factor receptor 3): treatment, IMP PMID:27159076
- Wwp2 (WW domain containing E3 ubiquitin protein ligase 2): ISO from CTD PMID:30374069

Shown not to apply (1):
- Epas1 : no association, ISO PMID:22247019

Disease: Knee Osteoarthritis
Noninflammatory degenerative disease of the knee joint consisting of three large categories: conditions that block normal synchronous movement, conditions that produce abnormal pathways of motion, and conditions that cause stress concentration resulting in changes to articular cartilage. (Crenshaw, Campbell's Operative Orthopaedics, 8th ed, p2019)
Identifier: DOID:9002331
Synonyms: osteoarthritis of knee; osteoarthritis of knees
Parent terms: is a osteoarthritis
